Heterotaxia MP:0004133
Mus musculus, Enrichr library MGI Mammalian Phenotype Level 4 2024

Set type: genes associated with a phenotype
Resource: http://www.informatics.jax.org/

Genes (45):
- Anks6 (ankyrin repeat and sterile alpha motif domain containing 6)
- Ap1b1 (adaptor protein complex AP-1, beta 1 subunit)
- Arl2bp (ADP-ribosylation factor-like 2 binding protein)
- Bicc1 (BicC family RNA binding protein 1)
- C1ORF127
- Cc2d2a (coiled-coil and C2 domain containing 2A)
- Ccdc39 (coiled-coil domain containing 39)
- Ccdc40 (coiled-coil domain containing 40)
- Cfap45 (cilia and flagella associated protein 45)
- Cfc1 (cryptic, EGF-CFC family member 1)
- Daw1 (dynein assembly factor with WDR repeat domains 1)
- Dnaaf2 (dynein, axonemal assembly factor 2)
- Dnaaf3 (dynein, axonemal assembly factor 3)
- Dnaaf4 (dynein axonemal assembly factor 4)
- Dnaaf5 (dynein, axonemal assembly factor 5)
- Dnah11 (dynein, axonemal, heavy chain 11)
- Dnah5 (dynein, axonemal, heavy chain 5)
- Dnai1 (dynein axonemal intermediate chain 1)
- Drc1 (dynein regulatory complex subunit 1)
- Foxh1 (forkhead box H1)
- Foxj1 (forkhead box J1)
- Gdf1 (growth differentiation factor 1)
- Ift38 (intraflagellar transport 38)
- Ift74 (intraflagellar transport 74)
- Megf8 (multiple EGF-like-domains 8)
- Mks1 (MKS transition zone complex subunit 1)
- Mmp21 (matrix metallopeptidase 21)
- Mosmo (modulator of smoothened)
- Nat8 (N-acetyltransferase 8 (GCN5-related))
- Ndst1 (N-deacetylase/N-sulfotransferase (heparan glucosaminyl) 1)
- Nek8 (NIMA (never in mitosis gene a)-related expressed kinase 8)
- Nodal (nodal growth differentiation factor)
- Odad2 (outer dynein arm docking complex subunit 2)
- Odad4 (outer dynein arm complex subunit 4)
- Pcsk5 (proprotein convertase subtilisin/kexin type 5)
- Pierce1 (piercer of microtubule wall 1)
- Psme4 (proteasome (prosome, macropain) activator subunit 4)
- Rfx3 (regulatory factor X, 3 (influences HLA class II expression))
- Rpgrip1l (Rpgrip1-like)
- Slit2 (slit guidance ligand 2)
- Tbc1d32 (TBC1 domain family, member 32)
- Tmem67 (transmembrane protein 67)
- Zic2 (zinc finger protein of the cerebellum 2)
- Zic3 (zinc finger protein of the cerebellum 3)
- Zmynd10 (zinc finger, MYND domain containing 10)
